Organism: Danio rerio
Source: FishEnrichr library Phenotype GeneRIF Predicted zscore
Set type: genes predicted for the term from their co-expression with genes already linked to it

Genes (93):
ackr3b, acvrl1, adgra2, ahr2, alcama, and1, and2, angptl2b, aqp1a.1, bmp10, cav1, ccdc80, cd2ap, cdon, cemip2, cnn2, col18a1a, col1a1a, col1a1b, creb3l2, cyp26b1, dusp6, ednraa, egfl7, ehd1b,
epas1b, ephb4a, ephb4b, fbln1, fbn3, fgfr2, flt1, flt4, frem1b, fzd2, gas6, gna12a, gpc4, heg1, hes1, hmcn2, hspa12b, igf2b, il6st, itga8, itgav, jam3b, kdr, kdrl, klf6a,
krt8, lama5, lfng, lum, macf1a, mcamb, mdka, meis1b, mmp11a, mmp14a, mmp14b, mmp2, msna, myh10, myo18ab, myo1cb, naca, net1, notch1b, pard6gb, plod1a, ppp2r3a, prdm5, rock2a, rpl22,
rpl36, sele, slit3, smad1, sox18, sox5, sox7, sparc, tbx20, tgfb3, tie1, tmem88a, vap, vclb, vgll4b, wls, yap1, zeb1b

Set: endothelial tube morphogenesis
